Compound: PD082069
Species: Homo sapiens
Database: Probes & Drugs

Targets (4):
- ADAM17 (ADAM metallopeptidase domain 17): biochemical pActivity 7.85
- MMP13 (matrix metallopeptidase 13): biochemical pActivity 5.92
- MMP14 (matrix metallopeptidase 14): biochemical pActivity 5.46
- MMP2 (matrix metallopeptidase 2): biochemical pActivity 6.06
